Organism: Canis lupus familiaris
Source: miRDB v6.0
Method: targets predicted by MirTarget, scored from 50 to 100; a score above 80 is most likely real

Predicted targets, score 80 to 90 (63):
DOLPP1, DPYSL5, TMEM178B, ZNF512B, FUBP1, ZFP36L1, C1QTNF6, POGLUT2, TNFRSF1A, PMP22, ZHX3, ABCE1, SAMTOR, CEP68, SLC9C2, GCSH, TARBP1, PALM, MAPRE1, RLF, TIMM8B, PAN2, ZNF469, NFIA, PPIC,
ELF2, MCL1, ADAMTS6, CA3, ATP1B4, DGKD, GTF3C4, IFI30, ERGIC2, CREB5, LOC102153214, TFEB, SMIM17, IMMP2L, SGK1, TRIM63, NKAPL, SYT16, MORF4L2, DDRGK1, CYB5R1, ZBTB5, ANTXR2, COL22A1, LPL,
GJC3, FAM193B, SPARC, RARB, COL11A1, PXYLP1, NAV1, FEM1B, LOXL2, INTS14, SPPL2B, ABHD10, TFAP2C

Predicted targets, score 90 to 100 (40):
- ADAMTS17 (ADAM metallopeptidase with thrombospondin type 1 motif 17)
- AKT3 (AKT serine/threonine kinase 3)
- BRWD3 (bromodomain and WD repeat domain containing 3)
- CCNT2 (cyclin T2)
- CMSS1 (cms1 ribosomal small subunit homolog)
- COL15A1 (collagen type XV alpha 1 chain)
- COL2A1 (collagen type II alpha 1 chain)
- COL3A1 (collagen type III alpha 1 chain)
- COL5A2 (collagen type V alpha 2 chain)
- COL5A3 (collagen type V alpha 3 chain)
- DHX57 (DExH-box helicase 57)
- EIF4E2 (eukaryotic translation initiation factor 4E family member 2)
- ERCC6 (ERCC excision repair 6, chromatin remodeling factor)
- FAM241A (family with sequence similarity 241 member A)
- FBN1 (fibrillin 1)
- HBP1 (HMG-box transcription factor 1)
- HMCN1 (hemicentin 1)
- IREB2 (iron responsive element binding protein 2)
- KMT5C (lysine methyltransferase 5C)
- LOC611215 (eukaryotic translation initiation factor 4E type 2-like)
- LYSMD1 (LysM domain containing 1)
- MAP6 (microtubule associated protein 6)
- MFAP3 (microfibril associated protein 3)
- NASP (nuclear autoantigenic sperm protein)
- NAV3 (neuron navigator 3)
- NEXMIF (neurite extension and migration factor)
- NSD1 (nuclear receptor binding SET domain protein 1)
- PARD3B (par-3 family cell polarity regulator beta)
- PDIK1L (PDLIM1 interacting kinase 1 like)
- PURG (purine rich element binding protein G)
- RAB30 (RAB30, member RAS oncogene family)
- REST (RE1 silencing transcription factor)
- ROBO1 (roundabout guidance receptor 1)
- SH3PXD2A (SH3 and PX domains 2A)
- SLC5A8 (solute carrier family 5 member 8)
- STARD8 (StAR related lipid transfer domain containing 8)
- TET2 (tet methylcytosine dioxygenase 2)
- VEGFA (vascular endothelial growth factor A)
- ZMYM2 (zinc finger MYM-type containing 2)
- ZNF346 (zinc finger protein 346)

Transcript models since retired from RefSeq, score 80 or more (183):
XM_003432525 XM_003435234 XM_003638950 XM_005616194 XM_005617441 XM_005619149 XM_005619165 XM_005619167 XM_005619168 XM_005619169 XM_005621852 XM_005621853 XM_005622157 XM_005622209 XM_005622446 XM_005622447 XM_005622448 XM_005622592 XM_005622595 XM_005624930 XM_005624931 XM_005625192 XM_005625347 XM_005625595 XM_005627328
XM_005627829 XM_005629057 XM_005629178 XM_005629410 XM_005629564 XM_005629738 XM_005629889 XM_005630214 XM_005631782 XM_005631784 XM_005631785 XM_005631787 XM_005632028 XM_005632029 XM_005632302 XM_005632303 XM_005633296 XM_005633433 XM_005633814 XM_005633934 XM_005634516 XM_005635201 XM_005635257 XM_005635321 XM_005635322
XM_005635868 XM_005636000 XM_005636674 XM_005637483 XM_005638474 XM_005638526 XM_005638751 XM_005638752 XM_005639833 XM_005640090 XM_005640091 XM_005640969 XM_005640970 XM_005641194 XM_005641435 XM_005641438 XM_005641507 XM_014106319 XM_014106444 XM_014106825 XM_014106920 XM_014107177 XM_014107178 XM_014107270 XM_014107553
XM_014107634 XM_014107635 XM_014107636 XM_014107637 XM_014107638 XM_014107640 XM_014107641 XM_014107642 XM_014108244 XM_014108721 XM_014108722 XM_014108724 XM_014108912 XM_014108913 XM_014109378 XM_014109750 XM_014109751 XM_014109752 XM_014109753 XM_014109754 XM_014109756 XM_014109973 XM_014110036 XM_014110050 XM_014110587
XM_014110588 XM_014110589 XM_014110625 XM_014110961 XM_014110962 XM_014111599 XM_014111710 XM_014111856 XM_014111857 XM_014111994 XM_014112382 XM_014112975 XM_014112976 XM_014112989 XM_014113700 XM_014113731 XM_014113732 XM_014113733 XM_014113734 XM_014113735 XM_014113736 XM_014114800 XM_014114879 XM_014114880 XM_014114881
XM_014114882 XM_014114883 XM_014114884 XM_014114885 XM_014114886 XM_014115248 XM_014115679 XM_014115719 XM_014115955 XM_014116665 XM_014116839 XM_014117116 XM_014117153 XM_014117154 XM_014117215 XM_014117216 XM_014117217 XM_014117435 XM_014117576 XM_014118255 XM_014118429 XM_014118822 XM_014118854 XM_014118855 XM_014118897
XM_014119046 XM_014119047 XM_014119048 XM_014119049 XM_014119062 XM_014119347 XM_014119351 XM_014119805 XM_014120226 XM_014121401 XM_014121402 XM_014121403 XM_014121404 XM_014121405 XM_014122104 XM_014122105 XM_532635 XM_532888 XM_535503 XM_535985 XM_536371 XM_536508 XM_537978 XM_539791 XM_541630
XM_544814 XM_545371 XM_545466 XM_546859 XM_547496 XM_843488 XM_849227 XM_850887

microRNA: cfa-miR-29c
